Organism: Homo sapiens
Source: HumanCyc, ConsensusPathDB

Genes (4):
G6PD, H6PD, PGD, PGLS

Pathway: pentose phosphate pathway (oxidative branch)
